PC(20:3(8Z,11Z,14Z)/20:4(8Z,11Z,14Z,17Z))
Homo sapiens, Harmonizome dataset HMDB Metabolites of Enzymes

Link: http://www.hmdb.ca/metabolites/HMDB08411
Set type: metabolite
Association: protein-metabolite associations by manual literature curation
Measurement: association by literature curation

Genes (77):
- PLA2G4D (phospholipase A2 group IVD)
- PLSCR3 (phospholipid scramblase 3)
- CLC (Charcot-Leyden crystal galectin)
- ATP11C (ATPase phospholipid transporting 11C (ATP11C blood group))
- PLCD3 (phospholipase C delta 3)
- ABCB4 (ATP binding cassette subfamily B member 4)
- SGMS2 (sphingomyelin synthase 2)
- CHKA (choline kinase alpha)
- LCAT (lecithin-cholesterol acyltransferase)
- ATP10B (ATPase phospholipid transporting 10B (putative))
- LYPLA1 (lysophospholipase 1)
- PLA2G4E (phospholipase A2 group IVE)
- PLD6 (phospholipase D family member 6)
- PLSCR5 (phospholipid scramblase family member 5)
- ATP8B1 (ATPase phospholipid transporting 8B1)
- ATP10A (ATPase phospholipid transporting 10A (putative))
- PLA2G4C (phospholipase A2 group IVC)
- BDH1 (3-hydroxybutyrate dehydrogenase 1)
- PITPNA (phosphatidylinositol transfer protein alpha)
- PLA2G1B (phospholipase A2 group IB)
- PITPNB (phosphatidylinositol transfer protein beta)
- PLD2 (phospholipase D2)
- PEBP4 (phosphatidylethanolamine binding protein 4)
- ARFGAP1 (ARF GTPase activating protein 1)
- ATP8B2 (ATPase phospholipid transporting 8B2)
- PTDSS1 (phosphatidylserine synthase 1)
- SGMS1 (sphingomyelin synthase 1)
- LPCAT3 (lysophosphatidylcholine acyltransferase 3)
- PLTP (phospholipid transfer protein)
- CHPT1 (choline phosphotransferase 1)
- PEMT (phosphatidylethanolamine N-methyltransferase)
- PEBP1 (phosphatidylethanolamine binding protein 1)
- LPCAT1 (lysophosphatidylcholine acyltransferase 1)
- ATP8B3 (ATPase phospholipid transporting 8B3)
- PCYT1A (phosphate cytidylyltransferase 1A, choline)
- PLA2G2A (phospholipase A2 group IIA)
- PNPLA6 (patatin like domain 6, lysophospholipase)
- PITPNM2 (phosphatidylinositol transfer protein membrane associated 2)
- PCYT1B (phosphate cytidylyltransferase 1B, choline)
- PLSCR2 (phospholipid scramblase 2)
- PLA2G4B (phospholipase A2 group IVB)
- PLA2G6 (phospholipase A2 group VI)
- ATP8B4 (ATPase phospholipid transporting 8B4 (putative))
- PLA2G10 (phospholipase A2 group X)
- PLA2G12B (phospholipase A2 group XIIB)
- ATP10D (ATPase phospholipid transporting 10D (putative))
- ATP11A (ATPase phospholipid transporting 11A)
- LRAT (lecithin retinol acyltransferase)
- PLA2G15 (phospholipase A2 group XV)
- PLA2G2E (phospholipase A2 group IIE)
- LPCAT2 (lysophosphatidylcholine acyltransferase 2)
- SCGB1A1 (secretoglobin family 1A member 1)
- PLD1 (phospholipase D1)
- PLA2G2C (phospholipase A2 group IIC)
- ATP9A (ATPase phospholipid transporting 9A)
- LYPLA2 (lysophospholipase 2)
- APOA5 (apolipoprotein A5)
- MOGAT2 (monoacylglycerol O-acyltransferase 2)
- PCTP (phosphatidylcholine transfer protein)
- PLSCR4 (phospholipid scramblase 4)
- PLA2G2D (phospholipase A2 group IID)
- ATP8A2 (ATPase phospholipid transporting 8A2)
- PLA2G4F (phospholipase A2 group IVF)
- PLA2G5 (phospholipase A2 group V)
- PLA2G4A (phospholipase A2 group IVA)
- ATP8A1 (ATPase phospholipid transporting 8A1)
- PITPNM1 (phosphatidylinositol transfer protein membrane associated 1)
- CEPT1 (choline/ethanolamine phosphotransferase 1)
- PLA2G2F (phospholipase A2 group IIF)
- PITPNM3 (PITPNM family member 3)
- PLA2G3 (phospholipase A2 group III)
- PLA2G12A (phospholipase A2 group XIIA)
- PLD4 (phospholipase D family member 4)
- ATP11B (ATPase phospholipid transporting 11B (putative))
- PLSCR1 (phospholipid scramblase 1)
- PLD3 (phospholipase D family member 3)
- PLB1 (phospholipase B1)
